GO term: filopodium tip
Species: Macaca mulatta
Database: Gene Ontology annotations
Description: The end of a filopodium distal to the body of the cell.
Identifier: GO:0032433
Parent terms: is a cellular anatomical structure; part of filopodium
Aspect: cellular component
Evidence codes: IBA biological aspect of ancestor; IEA electronic annotation

Genes annotated directly (3):
- ABITRAM (actin binding transcription modulator): is active in, IBA | located in, IEA
- MYO3A (myosin IIIA): is active in, IBA | located in, IEA
- MYO3B (myosin IIIB): located in, IEA | is active in, IBA

Genes annotated directly: located in, IEA (14):
- ABI1 (abl interactor 1)
- ABI2 (abl interactor 2)
- AP2A1 (adaptor related protein complex 2 subunit alpha 1)
- CIB1 (calcium and integrin binding 1)
- EPHB1 (EPH receptor B1)
- FMR1 (Fragile X messenger ribonucleoprotein 1)
- FZD3 (frizzled class receptor 3)
- MORN4 (MORN repeat containing 4)
- MYO10 (myosin X)
- MYO5A (myosin VA)
- OSBPL3 (oxysterol binding protein like 3)
- TTYH1 (tweety family member 1)
- UBE2K (ubiquitin conjugating enzyme E2 K)
- VIL1 (villin 1)
